Organism: Homo sapiens
Source: Harmonizome dataset GO Biological Process Annotations 2015
Set type: biological process

Genes (8):
- CSF3R (colony stimulating factor 3 receptor)
- ENAM (enamelin)
- ITGA6 (integrin subunit alpha 6)
- ITGB4 (integrin subunit beta 4)
- KLK4 (kallikrein related peptidase 4)
- MMP20 (matrix metallopeptidase 20)
- PERP (p53 apoptosis effector related to PMP22)
- SLC24A4 (solute carrier family 24 member 4)

Gene list: amelogenesis
The process whose specific outcome is the formation of tooth enamel, occurring in two stages: secretory stage and maturation stage. (Gene Ontology, GO_0097186)
Link: http://amigo.geneontology.org/amigo/term/GO:0097186
